Disease: Bothnia retinal dystrophy
Species: Homo sapiens
Database: Rat Genome Database disease ontology annotations
Description: A fundus dystrophy that is characterized by early onset of night blindness and decreased visual acuity that progresses to blindness in early adulthood, has material basis in mutation in RLBP1 gene.
Identifier: DOID:0050683
Synonyms: Vasterbotten dystrophy
Parent terms: is a fundus dystrophy; is a Hereditary Eye Diseases
Evidence codes: EXP inferred from experiment; IAGP association of genotype and phenotype; ISS sequence or structural similarity

Genes annotated directly (1):
- RLBP1 (retinaldehyde binding protein 1): EXP from CTD; IAGP from OMIM; IAGP from ClinVar PMID:10102299; 4 more
